Organism: Homo sapiens
Source: miEAA, TransmiR Transcription factors precursor

microRNAs (730):
hsa-let-7a-2, hsa-let-7a-3, hsa-let-7b, hsa-let-7c, hsa-let-7e, hsa-let-7i, hsa-mir-1-2, hsa-mir-100, hsa-mir-101-1, hsa-mir-101-2, hsa-mir-10392, hsa-mir-10394, hsa-mir-10396a, hsa-mir-10397, hsa-mir-10398, hsa-mir-10399, hsa-mir-103a-2, hsa-mir-10522, hsa-mir-10523, hsa-mir-10526, hsa-mir-107, hsa-mir-11181, hsa-mir-11401, hsa-mir-1178, hsa-mir-1180,
hsa-mir-1182, hsa-mir-1183, hsa-mir-1184-1, hsa-mir-1185-1, hsa-mir-1185-2, hsa-mir-1200, hsa-mir-1203, hsa-mir-1204, hsa-mir-1205, hsa-mir-1206, hsa-mir-1207, hsa-mir-12115, hsa-mir-12117, hsa-mir-12118, hsa-mir-12119, hsa-mir-12122, hsa-mir-12128, hsa-mir-12133, hsa-mir-12135, hsa-mir-12136, hsa-mir-1228, hsa-mir-122b, hsa-mir-1231, hsa-mir-1234, hsa-mir-1244-1,
hsa-mir-1245a, hsa-mir-1245b, hsa-mir-1248, hsa-mir-1249, hsa-mir-1250, hsa-mir-1251, hsa-mir-1252, hsa-mir-1255a, hsa-mir-1255b-1, hsa-mir-1255b-2, hsa-mir-1256, hsa-mir-125a, hsa-mir-125b-1, hsa-mir-125b-2, hsa-mir-126, hsa-mir-1260b, hsa-mir-1262, hsa-mir-1266, hsa-mir-1273c, hsa-mir-1277, hsa-mir-1278, hsa-mir-1282, hsa-mir-1284, hsa-mir-1288, hsa-mir-129-2,
hsa-mir-1290, hsa-mir-1292, hsa-mir-1294, hsa-mir-1296, hsa-mir-1299, hsa-mir-1302-10, hsa-mir-1302-11, hsa-mir-1302-2, hsa-mir-1302-3, hsa-mir-1302-4, hsa-mir-1302-5, hsa-mir-1303, hsa-mir-1304, hsa-mir-1306, hsa-mir-1307, hsa-mir-130a, hsa-mir-1322, hsa-mir-133a-1, hsa-mir-1343, hsa-mir-140, hsa-mir-143, hsa-mir-144, hsa-mir-145, hsa-mir-1469, hsa-mir-146a,
hsa-mir-148b, hsa-mir-149, hsa-mir-151a, hsa-mir-153-2, hsa-mir-1538, hsa-mir-1539, hsa-mir-155, hsa-mir-17, hsa-mir-181a-1, hsa-mir-181b-1, hsa-mir-181c, hsa-mir-181d, hsa-mir-182, hsa-mir-1825, hsa-mir-186, hsa-mir-188, hsa-mir-18a, hsa-mir-1908, hsa-mir-1909, hsa-mir-1910, hsa-mir-1914, hsa-mir-1915, hsa-mir-193a, hsa-mir-193b, hsa-mir-194-1,
hsa-mir-1976, hsa-mir-199a-2, hsa-mir-199b, hsa-mir-19a, hsa-mir-19b-1, hsa-mir-200a, hsa-mir-200b, hsa-mir-203a, hsa-mir-203b, hsa-mir-20a, hsa-mir-21, hsa-mir-210, hsa-mir-211, hsa-mir-2116, hsa-mir-2117, hsa-mir-214, hsa-mir-215, hsa-mir-216a, hsa-mir-219a-2, hsa-mir-22, hsa-mir-221, hsa-mir-222, hsa-mir-223, hsa-mir-2276, hsa-mir-2277,
hsa-mir-2278, hsa-mir-2355, hsa-mir-23b, hsa-mir-24-1, hsa-mir-2467, hsa-mir-2681, hsa-mir-26a-1, hsa-mir-26b, hsa-mir-27b, hsa-mir-28, hsa-mir-2909, hsa-mir-29a, hsa-mir-29b-1, hsa-mir-29b-2, hsa-mir-29c, hsa-mir-301a, hsa-mir-30a, hsa-mir-30b, hsa-mir-30c-1, hsa-mir-30d, hsa-mir-30e, hsa-mir-31, hsa-mir-3115, hsa-mir-3120, hsa-mir-3121,
hsa-mir-3124, hsa-mir-3125, hsa-mir-3128, hsa-mir-3133, hsa-mir-3134, hsa-mir-3139, hsa-mir-3142, hsa-mir-3143, hsa-mir-3145, hsa-mir-3146, hsa-mir-3148, hsa-mir-3150a, hsa-mir-3150b, hsa-mir-3151, hsa-mir-3152, hsa-mir-3154, hsa-mir-3155a, hsa-mir-3156-1, hsa-mir-3156-2, hsa-mir-3159, hsa-mir-3160-1, hsa-mir-3161, hsa-mir-3162, hsa-mir-3163, hsa-mir-3165,
hsa-mir-3167, hsa-mir-3173, hsa-mir-3174, hsa-mir-3175, hsa-mir-3177, hsa-mir-3178, hsa-mir-3179-1, hsa-mir-3179-2, hsa-mir-3179-3, hsa-mir-3181, hsa-mir-3183, hsa-mir-3184, hsa-mir-3188, hsa-mir-3191, hsa-mir-3192, hsa-mir-3193, hsa-mir-3194, hsa-mir-3197, hsa-mir-3198-2, hsa-mir-32, hsa-mir-3202-1, hsa-mir-3202-2, hsa-mir-320e, hsa-mir-324, hsa-mir-326,
hsa-mir-328, hsa-mir-330, hsa-mir-335, hsa-mir-338, hsa-mir-33a, hsa-mir-33b, hsa-mir-340, hsa-mir-342, hsa-mir-345, hsa-mir-34a, hsa-mir-3605, hsa-mir-361, hsa-mir-3610, hsa-mir-3614, hsa-mir-3618, hsa-mir-3619, hsa-mir-362, hsa-mir-3621, hsa-mir-3646, hsa-mir-3648-2, hsa-mir-3649, hsa-mir-3650, hsa-mir-3655, hsa-mir-3658, hsa-mir-365a,
hsa-mir-365b, hsa-mir-3660, hsa-mir-3662, hsa-mir-3666, hsa-mir-3667, hsa-mir-3668, hsa-mir-3671, hsa-mir-3674, hsa-mir-3675, hsa-mir-3678, hsa-mir-3680-1, hsa-mir-3680-2, hsa-mir-3689a, hsa-mir-3689b, hsa-mir-3689c, hsa-mir-3689d-1, hsa-mir-3689d-2, hsa-mir-3689e, hsa-mir-3689f, hsa-mir-3691, hsa-mir-370, hsa-mir-378d-2, hsa-mir-381, hsa-mir-3908, hsa-mir-3912,
hsa-mir-3913-1, hsa-mir-3913-2, hsa-mir-3914-1, hsa-mir-3914-2, hsa-mir-3918, hsa-mir-3922, hsa-mir-3923, hsa-mir-3926-1, hsa-mir-3926-2, hsa-mir-3929, hsa-mir-3934, hsa-mir-3935, hsa-mir-3936, hsa-mir-3940, hsa-mir-3942, hsa-mir-3943, hsa-mir-3944, hsa-mir-3978, hsa-mir-423, hsa-mir-4251, hsa-mir-4252, hsa-mir-4255, hsa-mir-4256, hsa-mir-4257, hsa-mir-4258,
hsa-mir-4263, hsa-mir-4266, hsa-mir-4276, hsa-mir-4277, hsa-mir-4282, hsa-mir-4284, hsa-mir-4288, hsa-mir-4289, hsa-mir-429, hsa-mir-4290, hsa-mir-4292, hsa-mir-4293, hsa-mir-4295, hsa-mir-4296, hsa-mir-4298, hsa-mir-4307, hsa-mir-4315-1, hsa-mir-4315-2, hsa-mir-4322, hsa-mir-4329, hsa-mir-4420, hsa-mir-4422, hsa-mir-4427, hsa-mir-4429, hsa-mir-4434,
hsa-mir-4435-1, hsa-mir-4435-2, hsa-mir-4438, hsa-mir-4439, hsa-mir-4440, hsa-mir-4441, hsa-mir-4444-1, hsa-mir-4448, hsa-mir-4450, hsa-mir-4451, hsa-mir-4457, hsa-mir-4460, hsa-mir-4470, hsa-mir-4477a, hsa-mir-4479, hsa-mir-4484, hsa-mir-4485, hsa-mir-4489, hsa-mir-4495, hsa-mir-4496, hsa-mir-4498, hsa-mir-4502, hsa-mir-4503, hsa-mir-4505, hsa-mir-4506,
hsa-mir-4507, hsa-mir-4508, hsa-mir-4511, hsa-mir-4512, hsa-mir-4514, hsa-mir-4515, hsa-mir-4517, hsa-mir-4519, hsa-mir-451a, hsa-mir-4520-2, hsa-mir-4521, hsa-mir-4522, hsa-mir-4523, hsa-mir-4524a, hsa-mir-4526, hsa-mir-4530, hsa-mir-4534, hsa-mir-4537, hsa-mir-4538, hsa-mir-4539, hsa-mir-454, hsa-mir-4632, hsa-mir-4635, hsa-mir-4636, hsa-mir-4638,
hsa-mir-4639, hsa-mir-4640, hsa-mir-4642, hsa-mir-4645, hsa-mir-4648, hsa-mir-4649, hsa-mir-4654, hsa-mir-4655, hsa-mir-4657, hsa-mir-4659b, hsa-mir-4660, hsa-mir-4663, hsa-mir-4669, hsa-mir-4671, hsa-mir-4672, hsa-mir-4673, hsa-mir-4678, hsa-mir-4679-2, hsa-mir-4681, hsa-mir-4688, hsa-mir-4690, hsa-mir-4691, hsa-mir-4695, hsa-mir-4705, hsa-mir-4706,
hsa-mir-4708, hsa-mir-4710, hsa-mir-4713, hsa-mir-4714, hsa-mir-4720, hsa-mir-4724, hsa-mir-4725, hsa-mir-4726, hsa-mir-4727, hsa-mir-4728, hsa-mir-4729, hsa-mir-4732, hsa-mir-4736, hsa-mir-4738, hsa-mir-4742, hsa-mir-4744, hsa-mir-4748, hsa-mir-4749, hsa-mir-4750, hsa-mir-4751, hsa-mir-4752, hsa-mir-4754, hsa-mir-4756, hsa-mir-4758, hsa-mir-4761,
hsa-mir-4763, hsa-mir-4766, hsa-mir-4772, hsa-mir-4776-1, hsa-mir-4781, hsa-mir-4782, hsa-mir-4786, hsa-mir-4790, hsa-mir-4796, hsa-mir-4799, hsa-mir-4803, hsa-mir-4804, hsa-mir-486-1, hsa-mir-487b, hsa-mir-4999, hsa-mir-5000, hsa-mir-5001, hsa-mir-5003, hsa-mir-5009, hsa-mir-500a, hsa-mir-500b, hsa-mir-501, hsa-mir-502, hsa-mir-5087, hsa-mir-5088,
hsa-mir-5089, hsa-mir-5091, hsa-mir-5093, hsa-mir-5094, hsa-mir-513b, hsa-mir-5188, hsa-mir-5190, hsa-mir-5191, hsa-mir-5193, hsa-mir-5194, hsa-mir-5195, hsa-mir-5197, hsa-mir-532, hsa-mir-539, hsa-mir-544a, hsa-mir-548a-3, hsa-mir-548aa-2, hsa-mir-548ah, hsa-mir-548aj-1, hsa-mir-548an, hsa-mir-548ap, hsa-mir-548aq, hsa-mir-548aw, hsa-mir-548d-1, hsa-mir-548d-2,
hsa-mir-548e, hsa-mir-548f-2, hsa-mir-548h-2, hsa-mir-548h-3, hsa-mir-548h-5, hsa-mir-548s, hsa-mir-548t, hsa-mir-548u, hsa-mir-548v, hsa-mir-548z, hsa-mir-550a-2, hsa-mir-551a, hsa-mir-557, hsa-mir-5571, hsa-mir-558, hsa-mir-5590, hsa-mir-5591, hsa-mir-562, hsa-mir-564, hsa-mir-567, hsa-mir-568, hsa-mir-5683, hsa-mir-5684, hsa-mir-5687, hsa-mir-5690,
hsa-mir-5692a-1, hsa-mir-5692b, hsa-mir-5692c-2, hsa-mir-5694, hsa-mir-5695, hsa-mir-5697, hsa-mir-5698, hsa-mir-570, hsa-mir-5700, hsa-mir-5701-1, hsa-mir-5702, hsa-mir-5705, hsa-mir-5706, hsa-mir-5707, hsa-mir-571, hsa-mir-581, hsa-mir-582, hsa-mir-583, hsa-mir-586, hsa-mir-587, hsa-mir-589, hsa-mir-590, hsa-mir-591, hsa-mir-595, hsa-mir-597,
hsa-mir-601, hsa-mir-603, hsa-mir-606, hsa-mir-607, hsa-mir-6070, hsa-mir-6071, hsa-mir-6073, hsa-mir-6075, hsa-mir-6077, hsa-mir-6079, hsa-mir-6081, hsa-mir-6089-1, hsa-mir-6089-2, hsa-mir-6090, hsa-mir-612, hsa-mir-6124, hsa-mir-6125, hsa-mir-6126, hsa-mir-6132, hsa-mir-614, hsa-mir-615, hsa-mir-616, hsa-mir-617, hsa-mir-618, hsa-mir-619,
hsa-mir-620, hsa-mir-621, hsa-mir-625, hsa-mir-626, hsa-mir-629, hsa-mir-630, hsa-mir-632, hsa-mir-634, hsa-mir-636, hsa-mir-638, hsa-mir-640, hsa-mir-647, hsa-mir-648, hsa-mir-649, hsa-mir-6502, hsa-mir-6504, hsa-mir-6505, hsa-mir-6510, hsa-mir-6512, hsa-mir-6513, hsa-mir-6516, hsa-mir-652, hsa-mir-655, hsa-mir-657, hsa-mir-660,
hsa-mir-661, hsa-mir-663a, hsa-mir-670, hsa-mir-6715a, hsa-mir-6716, hsa-mir-6717, hsa-mir-6721, hsa-mir-6722, hsa-mir-6730, hsa-mir-6732, hsa-mir-6737, hsa-mir-6738, hsa-mir-6741, hsa-mir-6744, hsa-mir-6745, hsa-mir-6746, hsa-mir-6748, hsa-mir-675, hsa-mir-6751, hsa-mir-6756, hsa-mir-6757, hsa-mir-6759, hsa-mir-6760, hsa-mir-6762, hsa-mir-6766,
hsa-mir-6769a, hsa-mir-6769b, hsa-mir-6771, hsa-mir-6772, hsa-mir-6773, hsa-mir-6775, hsa-mir-6776, hsa-mir-6777, hsa-mir-6779, hsa-mir-6780a, hsa-mir-6787, hsa-mir-6791, hsa-mir-6792, hsa-mir-6793, hsa-mir-6796, hsa-mir-6797, hsa-mir-6798, hsa-mir-6799, hsa-mir-6801, hsa-mir-6802, hsa-mir-6803, hsa-mir-6804, hsa-mir-6806, hsa-mir-6809, hsa-mir-6810,
hsa-mir-6811, hsa-mir-6813, hsa-mir-6820, hsa-mir-6822, hsa-mir-6826, hsa-mir-6827, hsa-mir-6828, hsa-mir-6829, hsa-mir-6832, hsa-mir-6833, hsa-mir-6837, hsa-mir-6838, hsa-mir-6839, hsa-mir-6842, hsa-mir-6843, hsa-mir-6844, hsa-mir-6846, hsa-mir-6847, hsa-mir-6848, hsa-mir-6849, hsa-mir-6850, hsa-mir-6851, hsa-mir-6852, hsa-mir-6853, hsa-mir-6854,
hsa-mir-6855, hsa-mir-6859-1, hsa-mir-6859-3, hsa-mir-6860, hsa-mir-6861, hsa-mir-6863, hsa-mir-6866, hsa-mir-6870, hsa-mir-6872, hsa-mir-6875, hsa-mir-6876, hsa-mir-6877, hsa-mir-6878, hsa-mir-6883, hsa-mir-6886, hsa-mir-6888, hsa-mir-6889, hsa-mir-6892, hsa-mir-7-1, hsa-mir-7-3, hsa-mir-711, hsa-mir-7112, hsa-mir-7113, hsa-mir-7150, hsa-mir-7153,
hsa-mir-7157, hsa-mir-7160, hsa-mir-760, hsa-mir-761, hsa-mir-762, hsa-mir-766, hsa-mir-769, hsa-mir-770, hsa-mir-7702, hsa-mir-7705, hsa-mir-7844, hsa-mir-7845, hsa-mir-7846, hsa-mir-7847, hsa-mir-7848, hsa-mir-7849, hsa-mir-7850, hsa-mir-7851, hsa-mir-7852, hsa-mir-7854, hsa-mir-7855, hsa-mir-7973-1, hsa-mir-7973-2, hsa-mir-7976, hsa-mir-8057,
hsa-mir-8066, hsa-mir-8070, hsa-mir-8072, hsa-mir-8075, hsa-mir-8079, hsa-mir-8082, hsa-mir-8085, hsa-mir-8086, hsa-mir-8089, hsa-mir-885, hsa-mir-889, hsa-mir-92a-1, hsa-mir-92b, hsa-mir-934, hsa-mir-937, hsa-mir-939, hsa-mir-941-1, hsa-mir-941-2, hsa-mir-941-3, hsa-mir-941-4, hsa-mir-941-5, hsa-mir-942, hsa-mir-943, hsa-mir-95, hsa-mir-9898,
hsa-mir-9899, hsa-mir-9902-2, hsa-mir-9986, hsa-mir-99a, hsa-mir-99b

microRNA set: NR3C1
